Organism: Homo sapiens
Source: DrugCentral

Targets (6):
- GABRA1 (gamma-aminobutyric acid type A receptor subunit alpha1): ion channel
- GABRA2 (gamma-aminobutyric acid type A receptor subunit alpha2): ion channel
- GABRA3 (gamma-aminobutyric acid type A receptor subunit alpha3): ion channel
- GABRA5 (gamma-aminobutyric acid type A receptor subunit alpha5): ion channel
- GABRB3 (gamma-aminobutyric acid type A receptor subunit beta3): ion channel
- GABRG2 (gamma-aminobutyric acid type A receptor subunit gamma2): ion channel

Compound: loprazolam
